uterine leiomyoma cell
Homo sapiens, TISSUES (Jensen lab), knowledge channel; confidence from 1 to 5

A benign tumor of the smooth muscle fibers of the uterus.

Identifier: BTO:0002695
Parent terms: is a uterine cancer cell; is a leiomyoma cell
Aspect: BrendaTissueOBO

Genes annotated directly (2):
- DCAF5 (DDB1 and CUL4 associated factor 5): confidence 4, UniProtKB-RC
- KCTD10 (potassium channel tetramerization domain containing 10): confidence 4, UniProtKB-RC
